Set: YY1
Species: Homo sapiens
Database: Harmonizome dataset ChEA Transcription Factor Targets
Description: YY1 transcription factor. YY1 is a ubiquitously distributed transcription factor belonging to the GLI-Kruppel class of zinc finger proteins. The protein is involved in repressing and activating a diverse number of promoters. YY1 may direct histone deacetylases and histone acetyltransferases to a promoter in order to activate or repress the promoter, thus implicating histone modification in the function of YY1. [provided by RefSeq, Jul 2008] (NCBI Entrez Gene Database, 7528)
Link: http://www.ncbi.nlm.nih.gov/gene/7528
Set type: transcription factor
Association: target gene-transcription factor associations from low-throughput or high-throughput transcription factor functional studies
Measurement: association by data aggregation

Genes (2488):
AADACL2, AAGAB, AARS1, AARS2, ABCA12, ABCA5, ABCB8, ABCC5, ABCC8, ABCD2, ABCE1, ABCF1, ABHD12, ABHD14B, ABHD16A, ABL2, ABRACL, ABRAXAS2, ABTB2, ABTB3, ACAD11, ACADM, ACBD5, ACE2, ACIN1,
ACO2, ACOT7, ACP2, ACRBP, ACSS2, ACTB, ACTBL2, ACTL6B, ACTR3B, ACTR8, ACVRL1, ACYP2, ADAMTS14, ADAMTS4, ADARB2, ADCY7, ADCY8, ADCY9, ADGRE5, ADGRG7, ADGRL1, ADGRL3, ADH1B, ADI1, ADISSP,
ADK, ADNP, ADO, AFG1L, AFG2A, AFTPH, AGBL4, AGO2, AGO3, AGPAT1, AGPS, AGTPBP1, AHCYL1, AHCYL2, AHDC1, AHI1, AHNAK, AIG1, AIP, AK1, AKAP3, AKAP8, AKAP8L, AKT1S1, ALDH7A1,
ALDOC, ALG1, ALG12, ALG3, ALG8, ALK, ALKBH3, ALKBH8, ALPG, AMD1, AMPD3, ANAPC1, ANAPC15, ANGEL2, ANK3, ANKFY1, ANKH, ANKLE1, ANKRD13C, ANKRD17, ANKRD28, ANKRD37, ANKRD54, ANKRD6, ANKS1B,
ANP32B, ANP32D, ANXA1, ANXA9, AP1G1, AP2B1, AP3B2, AP3D1, AP5M1, APBB2, APC, APEX1, APH1A, API5, APOA2, APOBEC3B, APOBEC3C, APOBEC3F, APOBR, APOC1, APOM, APP, APPBP2, ARB2A, ARC,
ARCN1, ARF4, ARFGAP2, ARG2, ARHGAP18, ARHGEF18, ARID2, ARID4A, ARK2N, ARMC6, ARMC8, ARNT, ARPC1A, ASAP1, ASAP2, ASAP3, ASB9, ASCL2, ASGR1, ASIC1, ASPHD1, ASPRV1, ASTL, ASXL1, ATAT1,
ATE1, ATF1, ATF4, ATF7IP, ATG13, ATG14, ATG4C, ATG4D, ATG7, ATP13A1, ATP2B1, ATP5F1A, ATP5MC1, ATP5MC2, ATP5MF, ATP5MG, ATP5MGL, ATP6V0A1, ATP6V0C, ATP6V1G2, ATP8B1, ATPAF2, ATRAID, ATRX, ATXN10,
ATXN2, AUP1, AURKA, AVEN, AVPI1, AXIN2, AZGP1, B3GNT2, B3GNT3, B4GALT3, BABAM1, BAD, BAG4, BAK1, BANP, BAZ2B, BBIP1, BBS1, BBX, BCAS2, BCAS3, BCKDK, BCL2L13, BCL7A, BCLAF1,
BCO2, BDNF, BEAN1, BEST4, BHLHE23, BICDL3P, BLK, BLM, BLOC1S2, BLOC1S5, BLTP3B, BMP10, BNIP1, BNIP5, BOP1, BORCS6, BPIFA4P, BPTF, BRD2, BRD4, BRICD5, BRIP1, BRIX1, BRK1, BRPF3,
BRSK1, BSDC1, BTD, BTF3, BTF3P11, BTN2A1, BTN2A2, BTN2A3P, C10orf95, C11orf16, C12orf43, C12orf57, C14orf93, C15orf61, C16orf89, C18orf32, C18orf54, C19orf53, C1orf105, C1orf174, C1QL4, C1QTNF3, C2, C20orf96, C2CD5,
C2orf78, C5orf15, C7orf25, C9orf72, C9orf78, CA3, CA5A, CACNA1E, CACYBP, CALM1, CAMK1D, CAMKMT, CAMLG, CAMTA2, CAP1, CAPN8, CAPRIN1, CAPRIN2, CAPZA1, CARD9, CARMIL1, CARNS1, CASD1, CASP9, CBL,
CBX5, CC2D2A, CCAR1, CCDC117, CCDC12, CCDC121, CCDC124, CCDC142, CCDC167, CCDC170, CCDC174, CCDC18, CCDC25, CCDC40, CCDC43, CCDC47, CCDC59, CCDC71, CCL20, CCM2, CCNK, CCNL2, CCNP, CCP110, CCSER2,
CCT3, CCT6A2P, CD109, CD151, CD160, CD244, CD2BP2, CD300E, CD40, CD9, CDC23, CDC26, CDC34, CDC45, CDC50A, CDH20, CDHR3, CDIN1, CDK12, CDK14, CDK5RAP2, CDK8, CDKAL1, CDKN2D, CDYL,
CELF5, CELSR3, CENPB, CENPL, CENPT, CEP15, CEP20, CEP250, CEP290, CEP350, CERT1, CFAP141, CFAP161, CFAP299, CFAP36, CFAP418, CFAP69, CFAP90, CHCHD2, CHCHD6, CHD2, CHD3, CHD7, CHD9, CHEK2,
CHERP, CHFR, CHIA, CHM, CHN1, CHRAC1, CHST3, CIAO3, CIB2, CIDEC, CIMAP1A, CIPC, CIRBP, CLCN4, CLDN19, CLIC6, CLIP1, CLIP4, CLK4, CLMB, CLN3, CLPB, CLTC, CMTM2, CNKSR1,
CNKSR3, CNNM2, CNOT1, CNOT10, CNOT2, CNOT4, CNPY4, CNTLN, COA3, COA6, COG2, COG4, COIL, COL19A1, COL22A1, COL27A1, COL5A1, COMMD1, COMMD9, COPS2, COPS3, COPS4, COPS5, COPS7A, COPS8,
COPZ1, COQ6, COQ8B, COQ9, COX10, COX20, COX7B, COX7C, COX8A, CPE, CPEB4, CPNE9, CPSF2, CPSF6, CR1L, CR2, CRADD, CRAT, CRELD2, CREM, CRHR1, CRISP1, CRK, CRKL, CRTAC1,
CRYZ, CSDE1, CSNK1A1, CSNK2B, CSTF1, CSTF2T, CSTF3, CTDNEP1, CTIF, CTNNBL1, CUEDC2, CUL7, CUX1, CWC22, CWC27, CXCL16, CXXC1, CYB561A3, CYB5D2, CYB5R3, CYB5R5, CYLC2, CYP1A1, CYP2D7, CYP3A4,
CYTH1, CYTH2, DAAM1, DAPK1, DAPK3, DAPL1, DARS2, DAXX, DCAF13, DCAF15, DCD, DCN, DCTN1, DCTN4, DCUN1D1, DCUN1D2, DCX, DDAH2, DDC, DDX17, DDX23, DDX39B, DDX3X, DDX4, DDX41,
DDX47, DDX51, DEDD, DEF6, DEFB134, DEK, DENND1C, DENND2C, DENND5B, DENND6A, DEPTOR, DERL3, DES, DESI1, DESI2, DGKG, DGKH, DGLUCY, DHPS, DHX30, DHX35, DHX36, DHX38, DIAPH1, DIDO1,
DLC1, DLEU2L, DLG4, DLGAP1, DMAC2, DMAC2L, DNAAF10, DNAAF3, DNAAF5, DNAH14, DNAH17, DNAH2, DNAJA3, DNAJB11, DNAJC1, DNAJC11, DNAJC7, DNAJC8, DND1, DNLZ, DNM1, DNM1P35, DNMT1, DNMT3A, DNMT3B,
DNTTIP2, DOCK7, DOHH, DOLK, DOT1L, DPAGT1, DPF1, DPF2, DPH1, DPH3, DPP9, DPPA2, DPY19L2, DPY30, DPYD, DR1, DRC12, DRC3, DRC8, DSN1, DSPP, DTNB, DTNBP1, DTX4, DUS3L,
DUSP26, DXO, DYNC1H1, DYNC2I2, E2F3, EBNA1BP2, ECE2, ECH1, ECI1, ECM2, ECPAS, ECT2L, EDC4, EEF1A1, EEF1E1, EEF1G, EEF2, EEF2K, EEPD1, EFCAB10, EFCAB5, EFHB, EFHC1, EFR3B, EHBP1L1,
EHD1, EHD3, EIF2B5, EIF2S1, EIF2S3, EIF3B, EIF3D, EIF3E, EIF3F, EIF3H, EIF3L, EIF4A1, EIF4B, EIF4ENIF1, EIF4G2, EIF4H, EIF5, ELAVL1, ELFN1, ELOB, ELP4, EMC6, EMG1, EMSY, ENSA,
ENTHD1, ENTPD6, EP300, EPB41L4A, EPC1, EPHB4, EPHX4, EPN2, EPS15, ERAL1, ERBB2, ERBIN, ERCC1, ERCC8, ERH, ERI3, ERICH6, ESCO1, ESCO2, ESRRB, ESRRG, ETAA1, ETHE1, ETV1, EWSR1,
EXD2, EXOC4, EXOC6B, EXOC7, EXOSC1, EXOSC10, EXOSC2, FABP12, FAF2, FAHD1, FAM117A, FAM149B1, FAM174B, FAM184B, FAM193B, FAM204A, FAM219B, FAM78B, FAM86C1P, FAM89A, FANCB, FANCE, FANCL, FARS2, FARSA,
FASTK, FASTKD2, FASTKD4, FBLN5, FBRSL1, FBXL18, FBXL19, FBXL9P, FBXO28, FBXO30, FBXO36, FBXO4, FBXO42, FCSK, FDPS, FDX2, FEM1A, FGF8, FGFR4, FGL2, FIG4, FILIP1L, FIZ1, FKBP5, FKBP6,
FKTN, FLACC1, FLJ37201, FMC1, FNBP4, FNDC1, FNDC3B, FOSB, FOXF1, FOXO4, FPGS, FPR3, FRAT1, FRG1BP, FRZB, FSCN1, FTO, FTSJ1, FTSJ3, FUBP1, FUNDC2P2, FUT2, FUT5, FUZ, FXR1,
FZD7, FZD8, FZR1, GAB1, GABPA, GABPB2, GABRG3, GABRP, GAD2, GADD45GIP1, GAL3ST1, GAL3ST3, GALC, GAP43, GAPDH, GARIN1A, GATA2, GATA5, GATB, GATD1, GATD3, GBA1, GBA3, GBX1, GDF11,
GDI1, GET1, GET3, GFM1, GFUS, GGA2, GIMAP1, GIMAP2, GIMAP6, GIT2, GJB5, GJC3, GK5, GKN1, GLG1, GLIS1, GLIS3, GLYR1, GMDS, GMNN, GMPR, GNA14, GNA15, GNAI1, GNAI2,
GNAI3, GNB2, GNB3, GNG3, GNG4, GNL3, GNL3L, GNPAT, GON4L, GOSR1, GOSR2, GPAA1, GPATCH11, GPATCH3, GPATCH4, GPATCH8, GPBP1, GPBP1L1, GPC6, GPHN, GPN1, GPR107, GPR155, GPR22, GPR32,
GPR45, GPR55, GPR84, GPR87, GPSM2, GPX8, GRAMD1B, GRIK5, GRIN2D, GRIPAP1, GRWD1, GSDMC, GTF2H3, GTF2H4, GTF2IRD2, GTF3C2, GTF3C6, GTPBP2, GTPBP3, GTPBP8, GUCA1A, GUSB, GYS2, H2AB1, H2AC6,
H3C6, H3C7, H4C8, HACD2, HAO1, HAPLN1, HAR1B, HAS2, HAUS7, HBA2, HBM, HBS1L, HCFC1, HDAC2, HDLBP, HEATR5A, HEATR6, HEMK2, HEXIM1, HGSNAT, HHIPL1, HIF1AN, HIGD1B, HIGD2B, HINT1,
HIPK1, HIVEP1, HIVEP3, HLA-DMA, HLA-DMB, HLA-DOA, HLA-DPB1, HLX, HMGXB4, HMOX2, HNF4A, HNRNPA2B1, HNRNPC, HNRNPK, HNRNPM, HNRNPUL1, HORMAD2, HOXA1, HOXA4, HOXB13, HOXC8, HOXC9, HPS5, HPSE2, HRK,
HRNR, HS3ST6, HSD17B10, HSDL2, HSF1, HSFX2, HSPA1L, HSPA4, HSPA6, HSPA9, HSPBP1, HTATSF1, HTR3B, HTR7, HTRA1, HTRA4, HTT, HYAL2, IAH1, ID4, IDH3B, IDI1, IER2, IER5L, IFIT5,
IFT43, IFT80, IGBP1, IGDCC3, IGFN1, IK, IKBKB, IL1A, IL2RB, IL32, IL6, IL6R, IMMT, IMP4, IMPG2, INE2, ING4, INHBA, INO80B, INO80E, INPP4B, INPP5F, INPP5J, INSC, INTS1,
INTS13, INTS3, INTS6, INTS8, INTS9, INTU, IP6K3, IPCEF1, IPO4, IPO8, IPPK, IQCH, IQSEC3, IQUB, ISCA2, IST1, ISYNA1, ITFG1, ITGB4, ITLN1, ITM2B, ITPR1, IWS1, JAML, JARID2,
JMJD1C, JMJD7, JRK, JUNB, KANSL1, KANSL1L, KANSL2, KAT2B, KAT5, KAT6A, KAT6B, KAT7, KAT8, KATNB1, KCNB1, KCNC4, KCND1, KCNH1, KCNIP4, KCNJ2, KCNQ3, KCNQ5, KCNT2, KCTD12, KCTD16,
KDM2A, KDM3A, KDM5C, KDM6A, KDM6B, KHDC4, KHDRBS1, KIAA0232, KIAA0319L, KIAA0753, KIAA1328, KIDINS220, KIF15, KIF20A, KIF5B, KIFBP, KIR3DX1, KLF4, KLF6, KLHDC10, KLHL41, KLHL5, KMT2C, KMT2E, KMT5B,
KMT5C, KNL1, KNSTRN, KPNA6, KPTN, KRAS, KRT10-AS1, KRT2, KRT33A, KRT35, KRT36, KRT37, KRT5, KRT74, KRT86, KRTAP13-1, KRTAP2-2, L3MBTL3, LAIR2, LAMA3, LAMC1, LARS2, LBH, LCE1A, LCE2A,
LCE2B, LCE3C, LCK, LCN2, LCP1, LDAH, LDB1, LDB3, LDLRAD2, LEF1, LELP1, LEMD2, LENEP, LEO1, LEP, LETM2, LGALS9, LHFPL2, LILRA6, LILRB2, LIN28B, LIN52, LIN7A, LIN9, LINC00174,
LINC00652, LINC00696, LINC02694, LINGO4, LIPK, LIPN, LIX1L, LMAN1, LMOD1, LNPEP, LOC100129361, LOC100240734, LOC100505767, LOC152586, LOC340357, LOC442293, LOC63930, LONP1, LPCAT3, LPIN1, LRCH1, LRGUK, LRIT1, LRMDA, LRP12,
LRRC17, LRRC41, LRRC46, LRRC74A, LRRTM3, LSM3, LSM7, LTBP1, LUC7L3, LUM, LUZP6, LY6G6F, LYG2, LYPD1, LYRM7, LYZL1, LYZL6, MACF1, MADD, MAEA, MAF, MAFK, MAGI2, MALAT1, MAML1,
MAML2, MAN1C1, MANF, MAP1B, MAP1LC3B, MAP1S, MAP2K5, MAP3K20, MAP3K5, MAP7D1, MAPK14, MAPK8, MAPKAPK5, MARCHF1, MARK3, MATR3, MAU2, MBD3, MBD3L2, MBTPS2, MCEE, MCF2L, MCM10, MCM5, MCM8,
MCMBP, MDC1, MDGA1, MED1, MED12L, MED13, MED21, MED24, MED25, MED27, MED4, MED6, MEF2A, MEF2C, MEGF9, MEIS1, MEIS2, MESD, MET, METAP1D, METTL16, METTL23, METTL24, METTL2A, METTL2B,
METTL3, METTL4, METTL9, MFF, MFN1, MFSD11, MFSD6L, MFSD8, MGAM, MGAT1, MGC16142, MGLL, MICAL2, MICAL3, MICU2, MIEF1, MIGA1, MIPOL1, MIR1181, MIR1234, MIR124-3, MIR1256, MIR1265, MIR129-2, MIR144,
MIR146B, MIR183, MIR192, MIR199B, MIR203A, MIR24-1, MIR26A1, MIR495, MIR515-2, MIR518B, MIR582, MIR589, MIR608, MIR643, MIR769, MIR937, MIR99B, MIX23, MKRN1, MLF1, MLLT11, MMADHC, MMP16, MMP19, MMP25,
MMS19, MNX1, MOB1A, MOCS3, MOK, MORC2-AS1, MORF4L1, MORF4L2, MORN4, MOSPD3, MPC2, MPDU1, MPHOSPH6, MPV17L, MRM2, MRM3, MROH1, MRPL1, MRPL11, MRPL18, MRPL19, MRPL2, MRPL21, MRPL22, MRPL24,
MRPL27, MRPL32, MRPL35, MRPL36, MRPL37, MRPL38, MRPL42, MRPL43, MRPL45, MRPL46, MRPL47, MRPL48, MRPL49, MRPL50, MRPL52, MRPL58, MRPL9, MRPS10, MRPS11, MRPS14, MRPS15, MRPS18A, MRPS18B, MRPS18C, MRPS27,
MRPS30, MRPS35, MRPS7, MRPS9, MRRF, MRTFA, MSANTD2, MSI2, MSS51, MT1G, MTA2, MTCH2, MTF2, MTFP1, MTMR10, MTMR2, MTO1, MTREX, MTURN, MTX1, MTX3, MUC12, MUC21, MUM1, MUSK,
MVB12B, MYBBP1A, MYD88, MYDGF, MYEF2, MYH16, MYL12B, MYL6, MYLK2, MYLK4, MYNN, MYO10, MYO19, MYO1C, MYO3A, MYO9B, MYOCD, MYOM1, N4BP1, N4BP2L2, NAA15, NAA25, NAA38, NAA40, NAA60,
NACA, NACAD, NACC2, NADK, NAGPA, NAPEPLD, NAPSB, NARF, NARS1, NAV3, NBAS, NBPF15, NBPF6, NBR1, NCAPH2, NCF2, NCOA1, NCOR1, NCS1, NCSTN, NDC80, NDRG3, NDUFA2, NDUFA3, NDUFA6,
NDUFA8, NDUFA9, NDUFAF6, NDUFAF7, NDUFAF8, NDUFB1, NDUFB5, NDUFB8, NDUFC1, NDUFS1, NDUFS2, NDUFS4, NDUFS6, NDUFS7, NDUFS8, NECAB1, NECAP1, NECTIN1, NEDD9, NEGR1, NELFA, NELL2, NETO1, NF1, NFATC2IP,
NFE2, NFE2L1, NFIB, NFIC, NFIX, NFS1, NFYC, NGDN, NIF3L1, NKAIN2, NKAIN3, NKIRAS1, NKX6-3, NLGN1, NME2P1, NMRK2, NMT1, NMT2, NOB1, NOL11, NOL6, NONO, NOP2, NOP53, NOTCH2,
NOTCH2NLA, NPC1L1, NPEPPS, NPM1, NPPB, NPTN, NR1D1, NR3C1, NRBF2, NRBP1, NRN1L, NSD1, NSF, NSFL1C, NSL1, NSMCE4A, NSRP1, NSUN2, NSUN5, NSUN7, NTN3, NTN5, NTSR1, NTSR2, NUBPL,
NUCB1, NUDCD3, NUDT21, NUDT4, NUF2, NUFIP2, NUP155, NUP160, NUP205, NUP35, NUP50, NUP88, NUS1, OARD1, OAS1, OASL, OAZ1, ODF2, OGDH, OR10G2, OR1F1, OR2B3, OR2V2, OR4K17, OR4K5,
OR4L1, OR4N5, OR6C75, OR7D2, OS9, OSBP2, OSBPL11, OSBPL9, OST4, OSTC, OTOF, OTOP3, OTUB1, OXA1L, P3H3, P4HA2, PA2G4, PABPC4, PADI4, PAFAH1B1, PAGR1, PAIP2B, PAK3, PAK4, PANK4,
PAPPA2, PARD3, PARP3, PARP6, PASK, PATE2, PATL2, PATZ1, PBXIP1, PC, PCBP1, PCBP4, PCDH1, PCDH15, PCDHB6, PCED1A, PCED1B, PCF11, PCGF1, PCGF5, PCIF1, PCK1, PCNP, PCNT, PCNX3,
PDAP1, PDCD2L, PDE4D, PDE4DIP, PDGFB, PDHB, PDHX, PDS5A, PDS5B, PDSS1, PDSS2, PEBP4, PEF1, PEG3, PELI1, PELP1, PEPD, PEX1, PEX14, PEX19, PEX39, PEX7, PFDN1, PFDN2, PFDN4,
PFDN5, PFDN6, PGAM2, PGAP2, PGD, PGGT1B, PGPEP1, PGS1, PHACTR2, PHB2, PHF12, PHF13, PHF14, PHF8, PHLDB1, PHYHIP, PI16, PI4K2A, PIAS1, PIAS4, PICK1, PIDD1, PIGK, PIGO, PIGU,
PIK3C3, PIKFYVE, PIP5K1A, PIP5KL1, PKM, PLA2G1B, PLA2G4E, PLA2G6, PLCB1, PLCB3, PLEC, PLEKHA5, PLEKHD1, PLOD3, PLPBP, PMS2, PMVK, PNCK, PNISR, PNPLA6, PNPT1, PNRC1, POGLUT1, POGZ, POLD1,
POLE4, POLH, POLL, POLR1C, POLR2A, POLR2D, POLR2J3, POLR2M, POLR3D, POLR3H, POLR3K, POP7, POTEF, POU1F1, POU2F1, POU5F1, PPCS, PPDPFL, PPIAL4G, PPIL4, PPL, PPM1A, PPM1G, PPM1N, PPOX,
PPP1CC, PPP1R10, PPP1R12A, PPP1R12B, PPP1R13B, PPP1R14C, PPP1R15B, PPP1R18, PPP1R21, PPP1R3G, PPP1R8, PPP2R5D, PPP4R3A, PPP4R3B, PPP6C, PPP6R3, PPRC1, PPT1, PPWD1, PRCC, PRDM4, PRDX2, PRDX3, PREB, PRELID1,
PRELID3A, PRELP, PREPL, PREX1, PRKAA1, PRKAG2, PRKAR1B, PRKCSH, PRMT1, PRMT5, PRMT7, PROC, PRORP, PRORSD1P, PRPF3, PRPF38A, PRPF38B, PRPF8, PRPH, PRPSAP1, PRR14, PRR5L, PRR7, PRRC2C, PRRG2,
PRRT2, PRRX1, PRRX2, PRSS22, PRSS27, PRSS36, PRTN3, PRUNE2, PRX, PSCA, PSG6, PSMA2, PSMB1, PSMB5, PSMB6, PSMB7, PSMC3, PSMC5, PSMC6, PSMD1, PSMD7, PSPC1, PSPN, PTBP1, PTCD3,
PTGES2, PTK2, PTMA, PTPA, PTPRA, PTPRD, PTPRM, PTRH1, PTRHD1, PUF60, PUM1, PUS3, PYM1, QARS, QRICH1, QRSL1, QSOX2, QTRT1, RAB14, RAB1A, RAB1B, RAB28, RAB2B, RAB30, RAB3GAP1,
RAB40C, RAB6A, RABGAP1L, RABL3, RABL6, RAC1, RACGAP1, RAD21, RAD51B, RAF1, RALA, RALGAPA2, RALY, RALYL, RANBP10, RANBP2, RANBP3, RAP1GAP, RAPGEF1, RBBP4, RBCK1, RBFOX2, RBL1, RBM12, RBM14,
RBM15, RBM19, RBM25, RBM26, RBM27, RBM28, RBM39, RBM4, RBM8A, RBP7, RBX1, RCAN1, RCC1, RCC1L, RCC2, RDH13, REC114, RER1, REX1BD, REXO1, RFC4, RFX3, RGN, RGS20, RGS22,
RHBDD3, RHBDL3, RHOT1, RILPL1, RIMBP2, RIMS2, RIMS4, RIOK3, RIPOR3, RNASE11, RNASEH2A, RNASEH2B, RNASEH2C, RNF114, RNF115, RNF13, RNF135, RNF169, RNF17, RNF181, RNF207, RNF220, RNF24, RNF26, RNF32,
RNF39, RNF44, RNGTT, ROM1, ROMO1, ROR1, RP9, RPA2, RPAP1, RPF1, RPF2, RPH3AL, RPL12, RPL13A, RPL18, RPL22, RPL22L1, RPL23A, RPL23AP32, RPL29, RPL3, RPL30, RPL34, RPL35A, RPL36,
RPL3L, RPL4, RPL7L1, RPN1, RPP30, RPRD2, RPS11, RPS15AP10, RPS16, RPS26, RPS27, RPS28, RPS3, RPS6KB2, RPTOR, RPUSD3, RPUSD4, RRAS, RRM1, RRM2B, RRP15, RRP7A, RSPH4A, RSPRY1, RSRC2,
RTKN, RTL1, RTL6, RTN4IP1, RUFY1, RUNDC1, RXRB, S100A1, S100A5, S100A7, S100A7P3, S100P, S1PR5, SAAL1, SACK1F, SAFB, SAFB2, SALL2, SAMD8, SAMTOR, SAP30BP, SAPCD1, SAR1B, SARAF, SARNP,
SARS2, SART1, SART3, SASS6, SAT2, SBF1, SBK2, SBNO2, SCARF1, SCARNA2, SCFD1, SCG2, SCGB1A1, SCNN1G, SCOC, SCP2, SCRT1, SCYL1, SCYL3, SDAD1, SDC4, SDF4, SDHAP1, SDHB, SDHC,
SDR16C6P, SEC14L2, SEC23B, SEC23IP, SEC24A, SEC24B, SEC62, SELENOF, SEMA3B, SEMA3C, SEMA3D, SEMA3E, SEMA4A, SEMA5A, SEMG1, SENP3, SEPHS2, SEPTIN1, SEPTIN6, SEPTIN7, SERBP1, SERP1, SERPINB6, SERTAD1, SET,
SETD1A, SETD3, SF3A1, SF3B2, SF3B3, SFI1, SFPQ, SFSWAP, SFXN1, SFXN3, SGCD, SGK1, SGMS1, SGPP1, SGSM1, SH2D4A, SH3BP1, SH3BP5L, SH3RF3, SHE, SHFL, SHISA9, SHKBP1, SHLD1, SHOC2,
SHPK, SIGLEC7, SIN3A, SIN3B, SIRAL2, SIRT1, SIRT2, SIT1, SIX6, SKA2, SKAP2, SLA, SLA2, SLAMF9, SLC11A1, SLC12A4, SLC13A3, SLC16A10, SLC16A14, SLC17A5, SLC18A1, SLC22A23, SLC23A1, SLC24A3, SLC25A2,
SLC25A26, SLC25A28, SLC25A38, SLC25A44, SLC26A7, SLC27A2, SLC2A3, SLC2A7, SLC2A9, SLC35C1, SLC36A2, SLC38A1, SLC38A5, SLC39A14, SLC39A3, SLC39A7, SLC39A9, SLC45A3, SLC48A1, SLC4A10, SLC4A1AP, SLC5A6, SLC5A8, SLC66A1, SLC68A1,
SLC71A1, SLC75A1, SLC8A3, SLC9A8, SLIRP, SLMAP, SLU7, SLX4IP, SMARCA4, SMARCB1, SMARCD1, SMC1B, SMC4, SMCO2, SMCO3, SMCR5, SMCR8, SMDT1, SMG5, SMG8, SMIM11, SMNDC1, SMPD3, SMTN, SMYD3,
SMYD5, SNAI2, SNAP23, SNAP25, SNAPC4, SNAR-B2, SND1, SNHG32, SNHG7, SNORA64, SNORA65, SNORD32A, SNORD35B, SNORD43, SNORD4A, SNORD52, SNORD53, SNORD60, SNORD72, SNORD88A, SNRNP200, SNRNP35, SNTA1, SNURF, SNW1,
SNX1, SNX11, SNX13, SNX14, SNX17, SNX31, SNX4, SNX5, SOCS1, SOCS2, SOCS5, SON, SORBS1, SORBS2, SORCS1, SOX5, SP1, SP140, SP2, SP3, SPACA5, SPAG7, SPATA16, SPATS2, SPATS2L,
SPC24, SPCS2, SPDYA, SPECC1, SPEF1, SPEM2, SPEN, SPG11, SPHAR, SPHK1, SPHK2, SPINDOC, SPINK13, SPIRE1, SPMIP2, SPNS1, SPRYD4, SPTA1, SPTBN5, SPTSSA, SRD5A2, SREK1IP1, SRGAP1, SRGAP3, SRP68,
SRRM2, SRRM3, SRRM4, SRSF1, SRSF2, SRSF3, SSBP4, SSC4D, SSC5D, SSR4, ST6GAL1, ST7L, STARD3, STBD1, STEAP2, STK11, STK40, STMN1, STUB1, STX12, STXBP3, SUCLG2, SUCO, SUGCT, SUMF1,
SUMO2, SUPT5H, SUPT7L, SUPV3L1, SURF2, SUV39H1, SUV39H2, SYBU, SYF2, SYNGAP1, SYNGR1, SYNGR3, SYNGR4, SYNPO2, SYT1, SYTL3, SZRD1, TAB1, TAB3, TACR1, TAF13, TAF2, TAF3, TAF5, TAF6,
TAF8, TAFA2, TANGO6, TAOK1, TAOK2, TAOK3, TAPBP, TARDBP, TAS2R46, TBC1D14, TBC1D15, TBC1D21, TBC1D22B, TBC1D23, TBC1D24, TBC1D5, TBCC, TBPL2, TCERG1, TCF3, TCF4, TCF7L1, TCHP, TCP1, TCP11,
TCP11L1, TCTN1, TCTN2, TDRD9, TEDC2, TERF2, TET1, TET2, TEX14, TEX261, TEX56P, TFAP2C, TFF3, TGDS, TGFB2, THAP1, THAP2, THAP3, THBS3, THEM4, THOC1, THOC2, THRA, THTPA, TIA1,
TIAL1, TIMM13, TIMM17A, TIMM21, TIMM22, TIMM44, TIMM50, TJAP1, TLK1, TLK2, TLR2, TM2D1, TM9SF4, TMA7, TMBIM1, TMED10, TMED2, TMED9, TMEM101, TMEM11, TMEM114, TMEM126B, TMEM131, TMEM134, TMEM163,
TMEM168, TMEM17, TMEM176A, TMEM18, TMEM200A, TMEM209, TMEM219, TMEM234, TMEM242, TMEM260, TMEM266, TMEM39A, TMEM50B, TMEM59, TMEM62, TMEM63B, TMEM69, TMEM79, TMEM87B, TMEM94, TMPPE, TMPRSS12, TMPRSS15, TMPRSS4, TMPRSS7,
TNFAIP8, TNFRSF14, TNFRSF19, TNKS, TNKS2, TNP1, TNPO3, TNRC6B, TNRC6C, TNS1, TNXA, TOB2, TOGARAM1, TOM1L2, TOMM22, TOMM40L, TOMM6, TOPORS, TOR1A, TOR1AIP1, TP53, TPCN1, TPGS1, TPM3, TPX2,
TRA2A, TRA2B, TRABD2A, TRAF2, TRAK2, TRAP1, TRAPPC8, TRDN, TRIM16L, TRIM27, TRIM4, TRIM54, TRIM65, TRIP11, TRIP4, TRIR, TRIT1, TRMO, TRMT1, TRPC4AP, TRPM8, TRPV1, TSC1, TSC2, TSC22D4,
TSG101, TSLIG3A, TSPAN14, TSPAN16, TSPAN3, TSPYL5, TSR1, TSSK6, TST, TSTD1, TSTD2, TTC17, TTC19, TTC27, TTC9, TTC9B, TTI1, TTL, TTLL11, TTYH2, TUBA1A, TUBA1B, TUBA4B, TUBB, TUBB2A,
TUBGCP4, TUBGCP6, TUSC2, TWF2, TXNDC15, TXNL4B, TXNRD2, TYRO3, TYRP1, TYW1, TYW2, TYW3, TYW5, U2AF2, U2SURP, UBA1, UBA3, UBA52, UBAP1, UBB, UBE2G1, UBE2J2, UBE2L3, UBE2N, UBE2Q1,
UBE2S, UBE2T, UBE2V2, UBE3A, UBE3B, UBE4B, UBIAD1, UBL7, UBN2, UBOX5, UBR3, UBR4, UBXN11, UCHL5, UFC1, UFD1, UGT1A10, UNC119B, UNC13D, UNC5D, UNG, UPF3B, UQCC1, UQCC2, UQCRB,
UQCRC1, UQCRH, URM1, UROD, USE1, USF1, USF2, USP19, USP21, USP28, USP29, USP31, USP33, USP38, USP54, UTP20, UVSSA, VAMP2, VAV3, VCAN, VCF1, VDR, VGLL4, VIL1, VMA12,
VMP1, VPS11, VPS16, VPS18, VPS33A, VPS35L, VPS50, VPS51, VPS52, VPS53, VRTN, VSTM2L, VTI1A, VWA7, WAC, WARS2, WASHC4, WBP11, WBP1L, WDR13, WDR18, WDR20, WDR33, WDR46, WDR48,
WDR75, WDR77, WDR82, WDR83, WFIKKN1, WHR1, WIPF2, WIZ, WNT2B, WSB1, WWP1, XIST, XKR6, XKR8, XPO4, XPO6, XPO7, XRCC6, YARS1, YARS2, YDJC, YIF1A, YME1L1, YOD1, YRDC,
YTHDC2, YTHDF3, YWHAE, YWHAZ, YY1, ZBED6, ZBED8, ZBTB11, ZBTB14, ZBTB17, ZBTB22, ZBTB40, ZBTB7B, ZC3H11A, ZC3H4, ZC3H6, ZC3H7A, ZC3HC1, ZCCHC10, ZCCHC3, ZCCHC4, ZCCHC8, ZCCHC9, ZCWPW1, ZDHHC17,
ZFAND2B, ZFAND3, ZFAT, ZFHX4, ZFP37, ZFP42, ZFP64, ZFTRAF1, ZFYVE26, ZG16, ZHX1, ZHX2, ZKSCAN1, ZKSCAN4, ZMAT2, ZMAT5, ZMIZ1, ZMYM2, ZMYM4, ZMYND12, ZMYND15, ZNF106, ZNF143, ZNF175, ZNF182,
ZNF200, ZNF207, ZNF217, ZNF225, ZNF227, ZNF252P, ZNF260, ZNF292, ZNF317, ZNF318, ZNF326, ZNF341, ZNF347, ZNF367, ZNF384, ZNF385A, ZNF407, ZNF41, ZNF414, ZNF415, ZNF428, ZNF438, ZNF449, ZNF462, ZNF517,
ZNF518A, ZNF524, ZNF525, ZNF546, ZNF563, ZNF566, ZNF567, ZNF57, ZNF574, ZNF589, ZNF606, ZNF613, ZNF616, ZNF623, ZNF644, ZNF654, ZNF665, ZNF689, ZNF697, ZNF740, ZNF75A, ZNF764, ZNF780A, ZNF800, ZNF816,
ZNF830, ZNF839, ZNF878, ZNFX1, ZNHIT3, ZP4, ZRANB2, ZRSR2, ZSCAN10, ZSCAN32, ZSWIM1, ZZEF1, ZZZ3
